abnormal mitochondrial biogenesis
Mus musculus, Mouse Genome Informatics, Mammalian Phenotype annotations of single-gene genotypes

Any anomaly in the the growth and division of pre-existing mitochondria.

Identifier: MP:0020423
Parent terms: is a abnormal mitochondrial physiology
Child terms with annotated genes: abnormal mitochondrial fission (9)

Genes whose perturbation gives this phenotype (3):
- Fxn (frataxin): Fxn<tm1.1Pand>/Fxn<tm1Mkn> PMID:28444186
- Pptc7 (PTC7 protein phosphatase homolog): Pptc7<em1Pagd>/Pptc7<em1Pagd> PMID:31324765; Pptc7<em2Pagd>/Pptc7<em2Pagd> PMID:31324765
- Rangrf (RAN guanine nucleotide release factor): Rangrf<tm1.1Tke>/Rangrf<tm1.1Tke> PMID:35533905

Further genes annotated to more specific terms (9):
- Serac1 (serine active site containing 1)
- mt-Nd6 (NADH dehydrogenase 6, mitochondrial)
- Vcp (valosin containing protein)
- Lbr (lamin B receptor)
- Gt(ROSA)26Sor (gene trap ROSA 26, Philippe Soriano)
- Tmem135 (transmembrane protein 135)
- Adck2 (aarF domain containing kinase 2)
- Ucp2 (uncoupling protein 2 (mitochondrial, proton carrier))
- Lrrk2 (leucine-rich repeat kinase 2)
